Organism: Mus musculus
Source: Gene Ontology annotations
Aspect: biological process
Evidence codes: IBA biological aspect of ancestor; IDA direct assay; IEA electronic annotation; IGI genetic interaction; IMP mutant phenotype; ISO sequence orthology; ISS sequence or structural similarity; TAS traceable author statement

Genes annotated directly (81):
- Acvr1 (activin A receptor, type 1): involved in, IMP (part of outflow tract septum morphogenesis; part of atrioventricular valve morphogenesis; part of endocardial cushion morphogenesis; part of endocardial cushion fusion; part of atrial septum primum morphogenesis) PMID:16140292; IBA; IEA; ISO
- Acvr2a (activin receptor IIA): acts upstream of or within, IMP (occurs in smooth muscle cell) PMID:17472960; ISO PMID:17472960 | involved in, IMP PMID:26774823; IEA; ISO
- Acvr2b (activin receptor IIB): acts upstream of or within, ISO | involved in, IEA; ISO
- Acvrl1 (activin A receptor, type II-like 1): acts upstream of or within, IMP PMID:22783020; ISO | involved in, IBA; IEA; ISO
- Atf2 (activating transcription factor 2): involved in, IMP (part of gene expression) PMID:19948881
- Bmp10 (bone morphogenetic protein 10): acts upstream of or within, ISO | involved in, IDA PMID:16798733; IBA; IEA; ISO
- Bmp2 (bone morphogenetic protein 2): acts upstream of or within, IDA PMID:14623234; IGI with Rgma PMID:15975920; IDA PMID:19208758; IDA PMID:19852960; 4 more | involved in, IMP (part of cardiac jelly development; occurs in atrioventricular canal; part of positive regulation of extracellular matrix constituent secretion) PMID:16730346; IMP (causally upstream of negative regulation of gene expression; results in formation of cardiac atrium; part of atrioventricular canal morphogenesis; part of endocardial cushion formation; part of epithelial to mesenchymal transition) PMID:16730346; IDA (occurs in smooth muscle cell of the pulmonary artery; has input Bmp2; part of negative regulation of smooth muscle cell proliferation) PMID:18382765; IDA (positively regulates Wnt signaling pathway) PMID:19213727; 5 more
- Bmp4 (bone morphogenetic protein 4): acts upstream of or within, IDA PMID:14623234; IGI with Rgma PMID:15975920; IDA (occurs in smooth muscle cell) PMID:17472960; ISO; 1 more | involved in, IMP (part of outflow tract septum morphogenesis; part of aortic valve morphogenesis; part of membranous septum morphogenesis; part of coronary vasculature development; part of pharyngeal arch artery morphogenesis) PMID:15070745; ISS; IBA; IEA; 1 more
- Bmp5 (bone morphogenetic protein 5): involved in, IBA; IEA; ISO
- Bmp6 (bone morphogenetic protein 6): acts upstream of or within, IDA PMID:14623234; IDA PMID:19852960 | involved in, IBA; IEA; ISO
- Bmp7 (bone morphogenetic protein 7): acts upstream of or within, IDA PMID:14623234 | involved in, IBA; IEA; ISO
- Bmp8b (bone morphogenetic protein 8b): involved in, IMP PMID:22579288; IBA
- Bmper (BMP-binding endothelial regulator): involved in, IMP PMID:20807528
- Bmpr1a (bone morphogenetic protein receptor, type 1A): acts upstream of or within, IGI with Gdf6 PMID:16049014; IGI with Gdf7 PMID:16049014; IMP PMID:16049014; IGI with Hjv PMID:16604073; 6 more | involved in, IMP PMID:10564272; IMP (part of atrioventricular valve development; part of endocardial cushion morphogenesis; part of ventricular trabecula myocardium morphogenesis; part of ventricular septum morphogenesis) PMID:11854453; IMP (part of endocardial cushion morphogenesis; part of outflow tract septum morphogenesis; part of cardiac right ventricle morphogenesis; part of ventricular trabecula myocardium morphogenesis; part of ventricular compact myocardium morphogenesis) PMID:15073157; IMP PMID:26774823; 3 more
- Bmpr1b (bone morphogenetic protein receptor, type 1B): acts upstream of or within, IMP PMID:11376112; IGI with Gdf6 PMID:16049014; IGI with Gdf7 PMID:16049014; IGI with Smad1 PMID:16604073; 2 more | involved in, IDA PMID:11714695; IDA PMID:24129431; IBA; IEA; 1 more
- Bmpr2 (bone morphogenetic protein receptor type 2): acts upstream of or within, IMP (occurs in smooth muscle cell) PMID:17472960; ISO | involved in, IMP PMID:18552156; IDA PMID:21976273; IMP PMID:26774823; IBA; 2 more
- Chrd (chordin): involved in, IGI with Nog (part of smoothened signaling pathway; part of cell population proliferation; part of fibroblast growth factor receptor signaling pathway; part of forebrain development; part of cranial skeletal system development) PMID:12397106; IDA (part of visual learning; part of exploration behavior; part of regulation of neuronal synaptic plasticity; part of long-term synaptic potentiation; part of presynaptic modulation of chemical synaptic transmission) PMID:17634368; IMP (part of embryonic heart tube development; part of descending aorta development; part of artery morphogenesis; part of venous blood vessel morphogenesis) PMID:17685487; IEA; 1 more
- Chrdl1 (chordin-like 1): involved in, IMP PMID:30344043
- Comp (cartilage oligomeric matrix protein): acts upstream of or within, IMP PMID:21350216
- Dlx3 (distal-less homeobox 3): involved in, IMP PMID:18684741
- Dlx5 (distal-less homeobox 5): involved in, IMP PMID:20843790
- Dsg4 (desmoglein 4): acts upstream of or within, IDA PMID:18692037
- Ecsit (ECSIT signalling integrator): acts upstream of or within, IDA PMID:14633973
- Egr1 (early growth response 1): acts upstream of or within, IDA PMID:8769660
- Erfe (erythroferrone): acts upstream of or within, ISO
- Etv2 (ets variant 2): acts upstream of or within, IDA (part of mesodermal cell fate specification) PMID:18462699
- Ext1 (exostosin glycosyltransferase 1): acts upstream of or within, IMP PMID:21148566; IDA (part of mesodermal cell differentiation; part of stem cell differentiation) PMID:22556407; IMP (part of mesodermal cell differentiation; part of stem cell differentiation) PMID:22556407; IMP (part of cellular response to BMP stimulus) PMID:23458899; 2 more
- Fst (follistatin): acts upstream of or within, IGI with Bmp4 (occurs in ameloblast; occurs in lower jaw incisor epithelium) PMID:15525533
- Gdf2 (growth differentiation factor 2): acts upstream of or within, ISO | involved in, IBA; IEA; ISO
- Gdf5 (growth differentiation factor 5): involved in, IBA; IEA; ISO
- Gdf6 (growth differentiation factor 6): acts upstream of or within, IDA PMID:16049014; IGI with Bmpr1b PMID:16049014; IGI with Bmpr1a PMID:16049014 | involved in, IMP PMID:26774823; TAS (part of metanephros development) PMID:32737436; IBA; IEA; 1 more
- Gdf7 (growth differentiation factor 7): acts upstream of or within, IDA PMID:16049014; IGI with Bmpr1b PMID:16049014; IGI with Bmpr1a PMID:16049014 | involved in, IBA; IEA; ISO
- Hfe (homeostatic iron regulator): involved in, IEA; ISO
- Hjv (hemojuvelin BMP co-receptor): acts upstream of or within, IGI with Bmpr1b PMID:16604073; IGI with Smad1 PMID:16604073; IGI with Bmpr1a PMID:16604073; IGI with Bmp2 PMID:16604073; 5 more | involved in, IBA; IEA; ISO
- Id1 (inhibitor of DNA binding 1, HLH protein): acts upstream of or within, IDA PMID:15820682
- Lef1 (lymphoid enhancer binding factor 1): acts upstream of or within, IDA PMID:9769173
- Mapk3 (mitogen-activated protein kinase 3): involved in, IEA; ISO
- Megf8 (multiple EGF-like-domains 8): involved in, IGI with Bmpr2 (results in morphogenesis of ophthalmic nerve) PMID:24052814
- Mir122 (microRNA 122): acts upstream of or within, IDA PMID:19520079
- Mir125a (microRNA 125a): acts upstream of or within, IGI with Bmpr1a (occurs in embryonic stem cell) PMID:22751012
- Mir147 (microRNA 147): acts upstream of or within, IDA PMID:19520079
- Mir16-1 (microRNA 16-1): acts upstream of or within, IDA PMID:19520079
- Mir210 (microRNA 210): acts upstream of or within, IDA PMID:19520079
- Mir23a (microRNA 23a): acts upstream of or within, IDA PMID:19520079
- Mir329 (microRNA 329): acts upstream of or within, IDA PMID:19520079
- Mirlet7a-1 (microRNA let7a-1): acts upstream of or within, IDA PMID:19520079
- Mirlet7b (microRNA let7b): acts upstream of or within, IDA PMID:19520079
- Mirlet7d (microRNA let7d): acts upstream of or within, IDA PMID:19520079
- Mirlet7f-1 (microRNA let7f-1): acts upstream of or within, IDA PMID:19520079
- Mirlet7f-2 (microRNA let7f-2): acts upstream of or within, IDA PMID:19520079
- Msx1 (msh homeobox 1): acts upstream of or within, IGI with Msx2 (occurs in outflow tract) PMID:17601530; IDA (occurs in neural tube) PMID:18590716; IGI with Msx2 (part of heart development; occurs in heart) PMID:18667074; ISO PMID:19850029 | involved in, IEA
- Msx2 (msh homeobox 2): acts upstream of or within, IGI with Msx1 (occurs in outflow tract) PMID:17601530; IDA (occurs in neural tube) PMID:18590716; IGI with Msx1 (part of heart development; occurs in heart) PMID:18667074 | involved in, IEA
- Nfia (nuclear factor I/A): involved in, IMP PMID:29247144
- Nog (noggin): involved in, IGI with Chrd (part of smoothened signaling pathway; part of cell population proliferation; part of fibroblast growth factor receptor signaling pathway; part of forebrain development; part of cranial skeletal system development) PMID:12397106; IDA (part of visual learning; part of exploration behavior; part of regulation of neuronal synaptic plasticity; part of long-term synaptic potentiation; part of presynaptic modulation of chemical synaptic transmission) PMID:17634368
- Pdcd4 (programmed cell death 4): involved in, IEA; ISO
- Prmt1 (protein arginine N-methyltransferase 1): acts upstream of or within, ISO
- Rgma (repulsive guidance molecule family member A): acts upstream of or within, IGI with Bmp2 PMID:15975920; IGI with Bmp5 PMID:15975920 | involved in, IBA; IEA
- Rgmb (repulsive guidance molecule family member B): acts upstream of or within, IDA PMID:15671031 | involved in, IBA; IEA
- Ror2 (receptor tyrosine kinase-like orphan receptor 2): acts upstream of or within, IMP PMID:20660756
- Runx2 (runt related transcription factor 2): involved in, IMP PMID:20843790
- Sack1g (scaffolding CK1 anchoring protein G): involved in, ISS; IBA; IEA; ISO
- Scx (scleraxis scleraxis bHLH transcription factor): involved in, IMP PMID:20059955
- Slc39a5 (solute carrier family 39 (metal ion transporter), member 5): involved in, ISS; IEA; ISO
- Smad1 (SMAD family member 1): acts upstream of or within, TAS PMID:12370310; IMP PMID:15198985; IGI with Bmpr1b PMID:16604073; IGI with Hjv PMID:16604073; 4 more | involved in, IGI with Bmp6 (occurs in liver) PMID:19252488; IGI with Smad5 (has input Bmp2) PMID:20843790; IDA PMID:21976273; ISS; 3 more
- Smad4 (SMAD family member 4): acts upstream of or within, ISO | involved in, IMP (occurs in hepatocyte) PMID:16330325; IBA; IEA; ISO
- Smad5 (SMAD family member 5): acts upstream of or within, TAS PMID:12370310; IDA (occurs in neural tube) PMID:18590716; IGI with Smad1 PMID:19224984; IGI with Smad9 PMID:19224984 | involved in, IGI with Bmp6 (occurs in liver) PMID:19252488; IGI with Smad1 (has input Bmp2) PMID:20843790; IBA; IEA; 1 more
- Smad6 (SMAD family member 6): acts upstream of or within, ISO | involved in, ISS; IBA; IEA; ISO
- Smad9 (SMAD family member 9): acts upstream of or within, IDA (occurs in neural tube) PMID:18590716; IGI with Smad1 PMID:19224984; IGI with Smad5 PMID:19224984 | involved in, IGI with Bmp6 (occurs in liver) PMID:19252488; IBA; ISO
- Smpd3 (sphingomyelin phosphodiesterase 3, neutral): acts upstream of or within, IDA PMID:24505141
- Smurf1 (SMAD specific E3 ubiquitin protein ligase 1): involved in, ISS; ISO
- Sostdc1 (sclerostin domain containing 1): involved in, IEA
- Tmem100 (transmembrane protein 100): involved in, ISS; IBA; IEA; ISO
- Tmem119 (transmembrane protein 119): involved in, IDA (occurs in heteromeric SMAD protein complex) PMID:22579779
- Twsg1: acts upstream of or within, IGI with Bmp4 PMID:14681194
- Usp15 (ubiquitin specific peptidase 15): involved in, ISS; IEA; ISO
- Usp9x (ubiquitin specific peptidase 9, X chromosome): involved in, ISS; ISO
- Vsir (V-set immunoregulatory receptor): acts upstream of or within, IGI with Mir125a (occurs in embryonic stem cell) PMID:22751012
- Wnt1 (WNT family member 1): acts upstream of or within, ISO PMID:19850029
- Wnt3a (WNT family member 3A): acts upstream of or within, ISO PMID:19850029
- Zcchc12 (zinc finger, CCHC domain containing 12): acts upstream of or within, IDA PMID:19416967
- Zfp128 (zinc finger protein 128): acts upstream of or within, IMP PMID:12370310

Genes annotated directly: involved in, IBA (9):
- Bmp8a (bone morphogenetic protein 8a)
- Scube3 (signal peptide, CUB domain, EGF-like 3)
- Lefty2 (left-right determination factor 2)
- Scube2 (signal peptide, CUB domain, EGF-like 2)
- Lefty1 (left right determination factor 1)
- Scube1 (signal peptide, CUB domain, EGF-like 1)
- Gdf3 (growth differentiation factor 3)
- Gdf1 (growth differentiation factor 1)
- Amhr2 (anti-Mullerian hormone type 2 receptor)

Genes annotated directly: involved in, ISO (4):
Ddx5 Tgfbr3 Pparg Hivep1

GO term: BMP signaling pathway
The series of molecular signals initiated by the binding of a member of the BMP (bone morphogenetic protein) family to a receptor on the surface of a target cell, and ending with the regulation of a downstream cellular process, e.g. transcription.
Identifier: GO:0030509
Synonyms: BMP signalling pathway; bone morphogenetic protein signaling pathway; bone morphogenetic protein signalling pathway
Parent terms: is a transforming growth factor beta receptor superfamily signaling pathway; part of cellular response to BMP stimulus
